# Abnormal T Cell Physiology MP:0002444

Organism: Mus musculus
Source: Enrichr library MGI Mammalian Phenotype Level 4 2024
Set type: genes associated with a phenotype
Resource: http://www.informatics.jax.org/

Genes (121):
Agtpbp1 Arhgef6 Atm Bad Bcat1 Bcl2 Bcl2l1 Birc3 Cbl CCL13 Ccr6 Ccr7 Cd247 Cd27 Cd3g Cd5 Cd70 Cd80 Cdkn2c Ciita CMAHP Coro1a Ctsc Ctss Cxcl10
Cxcr2 Dbnl Dgkz Dmtf1 Dusp5 Efs Fasl Fas Fgl2 Foxo3 Fyb1 Fyn Gimap4 Gnai2 Gnai3 Grk6 HLA-DQB1 Ica1 Icam1 Ifit1 Il15ra Il16 Il1r2 Il21r Il2ra
Il6 Inpp5d Irf7 Itga4 Itga6 Itgb2 Itpkb Jak3 Kcnn4 Lat Lbr Lcp2 LILRA3 Lrrc8a Mcph1 Mgat5 Mir155 Mtor Myd88 Ndfip1 Nedd9 Nfatc1 Nfatc2 Nlrc5 Npc2
Nrp1 Nsmaf Ntan1 Id3 Orai2 Panx1 Pdia6 Pik3cg Plec Ppp1r18 Prkcq Pstpip1 Ptpn22 Ptpn6 Ptprc Rab13 Rasgrp1 Rel Rnf20 Rorc Sele Selenok Selp Sema3a Sgpl1
Slc1a5 Lat2 Smad3 Socs1 Spn Spns2 Stk10 Stk38 Stk4 Tagln2 Tax1bp1 Tcf4 Tgm2 Tnf Tnfrsf14 Tnfrsf9 TP53BP2 Traf3 Trip10 Vav1 Zap70
